# very long-chain fatty acid beta-oxidation

Organism: Dictyostelium discoideum
Source: Gene Ontology annotations
Aspect: biological process
Evidence codes: ISS sequence or structural similarity

A fatty acid beta-oxidation pathway acting on a very long-chain fatty acid. A very long-chain fatty acid has an aliphatic tail containing more than 22 carbons. The partway stars with the conversion of an acyl-CoA to a trans-2-enoyl-CoA, catalyzed by acyl-CoA oxidase; the electrons removed by oxidation pass directly to oxygen and produce hydrogen peroxide, which is cleaved by peroxisomal catalases. Fatty acid beta-oxidation begins with the addition of coenzyme A to a fatty acid, and ends when only two or three carbons remain (as acetyl-CoA or propionyl-CoA respectively).

Genes annotated directly (1):
- DDB_G0289993 (acyl-CoA oxidase): involved in, ISS

Identifier: GO:0140493
Parent terms: is a very long-chain fatty acid catabolic process
